PMC8143797-elife-62857-fig3-data2.xlsx-DEgenes SW872 TFE3 Vs EV-Gene TFE3
Homo sapiens, Enrichr library Rummagene transcription factors

Study: PMC8143797
Set type: gene sets mined from supplementary tables of open-access papers
Resource: https://rummagene.com/

Genes (16):
- COL12A1 (collagen type XII alpha 1 chain)
- CXCR5 (C-X-C motif chemokine receptor 5)
- DAB2 (DAB adaptor protein 2)
- GPNMB (glycoprotein nmb)
- MAT1A (methionine adenosyltransferase 1A)
- MMP17 (matrix metallopeptidase 17)
- NMRK2 (nicotinamide riboside kinase 2)
- OSBPL1A (oxysterol binding protein like 1A)
- PCDHGA11 (protocadherin gamma subfamily A, 11)
- PTGDS (prostaglandin D2 synthase)
- RENBP (renin binding protein)
- RNF139 (ring finger protein 139)
- RRAGD (Ras related GTP binding D)
- SLC9A3 (solute carrier family 9 member A3)
- TFE3 (transcription factor binding to IGHM enhancer 3)
- UAP1L1 (UDP-N-acetylglucosamine pyrophosphorylase 1 like 1)
